Rad51B-Rad51C-Rad51D-XRCC2 complex
Drosophila melanogaster, Gene Ontology annotations

A DNA recombinase mediator complex that contains the Rad51 paralogs RAD51B, RAD51C, RAD51D, and XRCC2, or orthologs thereof.

Identifier: GO:0033063
Synonyms: BCDX2 complex
Parent terms: is a DNA recombinase mediator complex; is a nuclear protein-containing complex
Aspect: cellular component
Evidence codes: IBA biological aspect of ancestor; IEA electronic annotation

Genes annotated directly (2):
- Xrcc2 (X-ray repair cross complementing 2): part of, IEA; IBA
- Rad51D (Rad51 recombinase D): part of, IBA
